# TAR syndrome

Organism: Homo sapiens
Source: Harmonizome dataset WikiPathways Pathways 2024
Set type: pathway
Association: protein-pathway associations from curated pathways
Measurement: association by literature curation

Genes (62):
AKAP10, ANKRD35, BCL2L13, BRF1, CCAR2, CD160, CD247, CD3D, CFTR, CLCN3, CXCR4, DDIT4, DNM1, EGFR, EIF4A3, FARP2, FLT3, FURIN, GPHRA, HAMP, HDAC2, HJV, HLA-A, HLA-B, HLA-C,
HLA-E, HLA-F, HLA-G, IFNG, ITGA10, ITGB1, LAMTOR1, LCK, MAGOH, MET, MITD1, MTA1, NFKB1, NHERF1, NUDT17, PDZK1, PDZK1IP1, PEX11B, PEX19, PIAS3, POLR3C, POLR3F, POLR3G, POLR3GL, PYM1,
RBCK1, SIRT1, SLC22A12, SLC22A4, SLC34A3, SLK, STAT3, SUMO2, TNFRSF14, TXN, UBE2I, ZFHX3

Link: https://www.wikipathways.org/pathways/WP5362.html
